ZNF581 (zinc finger protein 581)
Homo sapiens, ChEA3 tissue library, fibroblast

Content: genes co-expressed with the factor in samples of this tissue

Co-expressed genes (300):
MPG, GSTP1, IGFBP6, DNPH1, PRDX5, YIF1A, NDUFB10, S100A6, ATRAID, GPX4, YIF1B, DGCR6L, ARL2, SNRPD2, APRT, NME3, ETHE1, RPS15, METTL26, S100A10, PSMB1, AGTRAP, NDUFB7, MIF, SHISA5,
SLC25A1, RNASET2, S100A13, NDUFA13, OST4, OVCA2, NAPRT, RAB34, NDUFS8, TMEM147, TSPO, RPL18, SIGIRR, RTL8C, ECH1, CYC1, ATP5ME, CUEDC2, SCAND1, TMEM205, TMEM219, LAMTOR2, LAMTOR4, FCGRT, CST3,
CH507-9B2.3, MRPL55, SDHAF1, SPR, RPL8, NUDT14, MRPS26, NCBP2AS2, NDUFB8, AVPI1, CAVIN3, TCN2, GLMP, SH3BGRL3, GPX1, ROMO1, RPS5, TMEM179B, ATP5MC2, NME2, NT5C, DDOST, RABAC1, NHP2, PSMB10,
HIGD2A, TOMM6, GUK1, NDUFS5, COPE, NICOL1, VPS28, TMEM141, RPS27, CD9, PPP1R14A, LMAN2, WDR83OS, SLC67A1, PLEKHF1, MRPS34, NUBP2, BAD, PRDX1, EXOSC4, CIAO2B, SMIM29, SLC33A2, EMC6, MLST8,
PSMB3, MRPS24, NOP10, EDEM2, PYM1, CCDC51, AKR7A2, IMP3, MPST, GAMT, APOBEC3C, NTHL1, MRPL43, PUSL1, MRPL38, DCXR, CLMB, SPSB3, TEX264, TBCB, COX6B1, NDUFB11, PEF1, RPS13, STX10,
PPIB, COX8A, DNAJC4, ELOF1, SLC25A39, NPC2, POLR1D, RPS14, BBLN, CPNE1, CARD16, TRPT1, S100A16, DHRS4, LRRC75A, TMEM256-PLSCR3, SSNA1, TMEM150A, LAGE3, NDUFAB1, ARL6IP4, ZDHHC12, TMEM256, SCAMP3, RPL18A,
FAU, RPL29, PROCR, SIGMAR1, MYDGF, TNXA, SLC39A3, B4GAT1, FEZ1, WDR45, MRPS2, RTKN, SLC38A5, TMEM120A, CLPP, FAM174C, EMP3, STYXL1, NDUFB9, SSR4, DPM2, STOML2, ATP5MC1, TRAPPC6A, HOXB6,
OCIAD2, ARF5, MRPL34, WDR18, TM7SF2, ST6GALNAC4, ZFYVE21, ZNF524, THOC6, RPS25, PORCN, KRTCAP2, BACC1, JOSD2, FLYWCH2, LAMTOR1, HYAL2, TMEM208, YDJC, PNKD, LSM10, NME4, COX4I1, PYCARD, LLNLR-285B5.1,
PFDN5, EXOSC5, JTB, UBL5, VKORC1, TRAPPC2L, MRPL54, FXYD5, RNASEK, MRPL10, NT5C3B, PEBP1, RPS18, ATP5PO, BLVRB, FDPS, MPV17, YIPF3, HINT2, S100A11, TRMT112, NDUFA11, MRPL36, SHARPIN, PEMT,
DHRS4L2, SIVA1, DDAH2, PIGT, EIF3G, PRDX4, ORAI3, PFN1, RPL36, G6PC3, RPL15, ATP6V1F, UQCRC1, HSPBP1, FBXL15, RPS19BP1, CLIC1, AC012314.1, AC012314.2, AC012314.3, AC012314.4, AC012314.5, AC012314.6, PPP4C, MRPL9,
HSPB8, NDUFS3, EIF6, UBL7, FHL3, GALK1, TIMP1, CDO1, SURF1, UXT, PRAF2, NDUFA8, EDF1, RPS19, TPRA1, BSCL2, TMEM160, THYN1, RAMP3, NOSIP, RTL8A, FLAD1, PIR, DPCD, ECSIT,
RCE1, OTUB1, PARK7, HAGHL, AKR1A1, VMA22, LYPLA2, SUGCT, NOB1, FAM32A, ISCU, NDUFV2, RPL27, ATP5F1D, ADISSP, GALNS, GFUS, TMEM14C, ECHS1, GSTO1, LGALS3, C19orf33, RHOC, PSME1, PPT2
